# malate dehydrogenase activity

Organism: Candida tropicalis MYA-3404
Source: Gene Ontology annotations
Aspect: molecular function
Evidence codes: IEA electronic annotation

Catalysis of the reversible conversion of pyruvate or oxaloacetate to malate.

Genes annotated directly (3):
- MDH1 (malate dehydrogenase): enables, IEA
- MDH1-1 (malate dehydrogenase): enables, IEA
- MDH1-3 (malate dehydrogenase): enables, IEA

Further genes annotated to more specific terms (1):
MAE1

Identifier: GO:0016615
Parent terms: is a oxidoreductase activity, acting on CH-OH group of donors
Child terms with annotated genes: malic enzyme activity (1); L-malate dehydrogenase (NAD+) activity (3)
